# peripheral vascular disease

Organism: Mus musculus
Source: Rat Genome Database disease ontology annotations
Further genes annotated only to more specific terms: 363
Evidence codes: IMP mutant phenotype; ISO sequence orthology

A vascular disease that is characterized by obstruction of vessels not within the coronary, aortic arch vasculature, or brain.

Genes annotated directly (15):
- Lipc (lipase C, hepatic type): ISO PMID:18413186
- Il6 (interleukin 6): ISO PMID:19397692
- Adm (adrenomedullin): ISO PMID:15350700
- Tnfrsf11b (tumor necrosis factor receptor superfamily, member 11b (osteoprotegerin)): severity, ISO PMID:16115489
- Apob (apolipoprotein B): ISO from GAD PMID:15118671
- Agxt (alanine-glyoxylate aminotransferase): ISO from ClinVar PMID:25741868
- Cyp1a1 (cytochrome P450, family 1, subfamily a, polypeptide 1): ISO from CTD PMID:19022366
- Fas (Fas cell surface death receptor): ISO PMID:17075777
- Apoh (apolipoprotein H): ISO PMID:17626983
- Mbl2 (mannose-binding lectin (protein C) 2): susceptibility, ISO PMID:15295097
- Mstn (myostatin): ISO PMID:19125275
- Cst3 (cystatin C): ISO PMID:19761940
- Dab2ip (disabled 2 interacting protein): ISO from CTD PMID:20622881
- Sell (selectin, lymphocyte): ISO PMID:17924279
- Bmpr2 (bone morphogenetic protein receptor type 2): IMP PMID:18723761

Shown not to apply (1):
- Hfe (homeostatic iron regulator)

Identifier: DOID:341
Synonyms: peripheral angiopathies; peripheral angiopathy; peripheral vascular diseases
Parent terms: is a vascular disease
Child terms with annotated genes: peripheral artery disease (16); Raynaud disease (13); diabetic angiopathy (209); telangiectasis (136); thromboangiitis obliterans (7); mesenteric vascular occlusion (4); retinal vascular occlusion (22); renal artery disease (5); phlebitis (5); Livedo Reticularis (7); erythromelalgia (2); priapism (3)
